Organism: Homo sapiens
Source: Enrichr library DisGeNET
Set type: genes associated with a disease
Resource: https://www.disgenet.org

Genes (89):
HIF1A, ITGB5, ICAM1, PLB1, CHEK1, XIAP, BCL2, TNFRSF10B, LIG4, PLA2G1B, MAGI1, CD59, IBSP, GFM1, CALD1, AKT1, PLAU, FN1, STS, GDNF, DNM2, APOB, MDM2, DSG2, NR0B2,
MT-CO2, TP53, CEBPB, DHFR, OPN1LW, EIF4EBP1, CDC25A, EGFR, CREBBP, PAG1, XRCC4, PLA2G2A, PLA2G2D, MATK, CRP, HBS1L, BAX, SET, RETN, PML, CNKSR3, PLA2G10, SCLC1, E2F1, IFNA13,
C1QC, YWHAZ, IFNG, EIF2S1, EIF4EBP2, EIF4E, PIN1, IL1A, CEACAM6, IL22, PLA2G6, TNF, TERT, IL1B, PCBP4, VIM, PCNA, CFTR, MAP4, AD12, FOXA2, MYO6, MDM4, TRPS1, CHKA,
MYO5A, EGF, PYCARD, TNFSF10, SERPINE1, PTGS2, THBD, MIR328, EDNRB, MYH6, HNRNPUL1, ZBP1, CXADR, IFNA1

Gene list: Adenovirus Infections
